Gene list: oxidative stress response variant WBPhenotype:0000068
Species: Caenorhabditis elegans
Database: WormEnrichr library Phenotypes WormBase 2018
Set type: genes associated with a phenotype

Genes (10):
daf-2 rpn-10 sod-2 C50H2.9 wdr-23 fshr-1 clk-5 skn-1 xpa-1 nth-1
